# M.vrpaaaap

Organism: Caenorhabditis elegans
Source: Alliance of Genome Resources curated wild-type expression

Uterine muscle 1, of lineage M.vrpaaaap.

Genes expressed here (1):
- unc-53 (Adapter protein unc-53;Calponin-homology (CH) domain-containing protein): (Nematoda Life Stage, in situ reporter) PMID:12091307

Identifier: WBbt:0004878
Parent terms: is a um1
